Organism: Homo sapiens
Source: Harmonizome dataset DISEASES Text-mining Gene-Disease Association Evidence Scores
Set type: disease
Association: gene-disease associations from automated text-mining of biomedical literature
Measurement: association by text-mining

Genes (26):
PIN4, KHDRBS3, JAK2, ALPG, ALPP, ALPL, CD34, CEACAM6, CD33, NAAA, DCT, HP, HPR, LDHA, AGO2, MPL, ACP3, NPM1, HBA1, HBA2, CD7, PREB, ATP6V0A2, FUT4, THPO,
THBD

Set: myelophthisic anemia
A myeloma and anemia that is located_in some people with diseases that affect the bone marrow. (Human Disease Ontology, DOID_2354)
